InterPro Predicted Protein Domain Annotations
Organism: Homo sapiens
Source: Harmonizome
Protein domains predicted for gene products based on sequence similarity to known domain signatures

ECE1 (Endothelin-converting enzyme 1)
NOL4L (Uncharacterised protein C20orf112)
C6orf47 (Protein of unknown function DUF4661)
DET1 (De-etiolated protein 1, Det1)
DMAC1 (Domain of unknown function DUF4536)
CAPN3 (Calpain-3)
ADI1 (1,2-dihydroxy-3-keto-5-methylthiopentene dioxygenase, eukaryotes)
MT-ND4 (NADH:ubiquinone oxidoreductase)
AZIN1, AZIN2, ODC1 (Ornithine/DAP/Arg decarboxylase)
TRADD (TRADD, N-terminal)
EXT1 (Exostosin-1)
NDOR1 (NADPH-dependent diflavin oxidoreductase 1)
ARL6IP5, PRAF2, RABAC1 (Prenylated rab acceptor PRA1)
L1TD1 (Transposase, L1)
AVPR1A (Domain of unknown function DUF1856)
OAZ2 (Ornithine decarboxylase antizyme 2)
HRH3, ZNF219 (Histamine H3 receptor)
DEFA1, DEFA3, DEFA4, DEFA5, DEFA6 (Defensin propeptide)
PGPEP1 (Pyroglutamyl peptidase I, metazoa)
PATE4 (Prostate and testis expressed protein 4)
ARMH3 (Domain of unknown function DUF1741)
MTAP (Methylthioadenosine phosphorylase (MTAP))
TMSB10, TMSB15A, TMSB4X, TMSB4Y (Beta-thymosin)
ARHGAP26, BAIAP2, BAIAP2L1, BAIAP2L2, MTSS1, MTSS2 (IMD/I-BAR domain)
LMBR1, LMBR1L (Lipocalin-1 receptor)
ACO1, ACO2, IREB2 (Aconitase/isopropylmalate dehydratase)
ERH (Enhancer of rudimentary)
PLSCR1, PLSCR2, PLSCR3, PLSCR4, PLSCR5 (Scramblase)
SLFN11, SLFN13, SLFN5 (Domain of unknown function DUF2075)
FZD3 (Frizzled-3, vertebrates)
